microRNA: cfa-miR-9
Species: Canis lupus familiaris
Database: miRDB v6.0
Method: targets predicted by MirTarget, scored from 50 to 100; a score above 80 is most likely real

Predicted targets, score 80 to 90 (84):
- ADGRG7 (adhesion G protein-coupled receptor G7)
- ADTRP (androgen dependent TFPI regulating protein)
- ANTXR2 (ANTXR cell adhesion molecule 2)
- AP3B1 (adaptor related protein complex 3 subunit beta 1)
- ARF6 (ADP ribosylation factor 6)
- ARHGDIA (Rho GDP dissociation inhibitor alpha)
- ARID3C (AT-rich interaction domain 3C)
- ARK2N (arkadia (RNF111) N-terminal like PKA signaling regulator 2N)
- ASXL1 (ASXL transcriptional regulator 1)
- ATG4C (autophagy related 4C cysteine peptidase)
- BAHD1 (bromo adjacent homology domain containing 1)
- BBX (BBX high mobility group box domain containing)
- BCAT2 (branched chain amino acid transaminase 2)
- CALB2 (calbindin 2)
- CAMK1D (calcium/calmodulin dependent protein kinase ID)
- CCDC43 (coiled-coil domain containing 43)
- CCNDBP1 (cyclin D1 binding protein 1)
- CHMP2B (charged multivesicular body protein 2B)
- CTNNA1 (catenin alpha 1)
- CYBC1 (cytochrome b-245 chaperone 1)
- DDHD2 (DDHD domain containing 2)
- DDR2 (discoidin domain receptor tyrosine kinase 2)
- DLX3 (distal-less homeobox 3)
- EMB (embigin)
- FADS6 (fatty acid desaturase 6)
- FAM149B1 (family with sequence similarity 149 member B1)
- FBN2 (fibrillin 2)
- FBXL3 (F-box and leucine rich repeat protein 3)
- GGTA1 (glycoprotein alpha-galactosyltransferase 1)
- GRIK3 (glutamate ionotropic receptor kainate type subunit 3)
- HUNK (hormonally up-regulated Neu-associated kinase)
- HYCC2 (hyccin PI4KA lipid kinase complex subunit 2)
- ICMT (isoprenylcysteine carboxyl methyltransferase)
- ILDR2 (immunoglobulin like domain containing receptor 2)
- IPO11 (importin 11)
- IPO4 (importin 4)
- ITGA6 (integrin subunit alpha 6)
- ITPKC (inositol-trisphosphate 3-kinase C)
- KIAA2013 (KIAA2013)
- KLF5 (KLF transcription factor 5)
- LAMP1 (lysosomal associated membrane protein 1)
- LMBRD2 (LMBR1 domain containing 2)
- LMNA (lamin A/C)
- LOC106558983 (zinc finger protein 268-like)
- LRCH4 (leucine rich repeats and calponin homology domain containing 4)
- LRRC39 (leucine rich repeat containing 39)
- LRRTM1 (leucine rich repeat transmembrane neuronal 1)
- MAP3K1 (mitogen-activated protein kinase kinase kinase 1)
- MED28 (mediator complex subunit 28)
- MEF2C (myocyte enhancer factor 2C)
- MTHFD2 (methylenetetrahydrofolate dehydrogenase (NADP+ dependent) 2, methenyltetrahydrofolate cyclohydrolase)
- MTMR2 (myotubularin related protein 2)
- MYH9 (myosin heavy chain 9)
- MYO1C (myosin IC)
- MYO1D (myosin ID)
- NMNAT3 (nicotinamide nucleotide adenylyltransferase 3)
- OGDHL (oxoglutarate dehydrogenase L)
- OTUD3 (OTU deubiquitinase 3)
- PARG (poly(ADP-ribose) glycohydrolase)
- PCGF6 (polycomb group ring finger 6)
- PDK4 (pyruvate dehydrogenase kinase 4)
- PRDM1 (PR/SET domain 1)
- PRRX1 (paired related homeobox 1)
- RFESD (Rieske Fe-S domain containing)
- RHAG (Rh associated glycoprotein)
- RNF111 (ring finger protein 111)
- SLC20A2 (solute carrier family 20 member 2)
- SLC44A5 (solute carrier family 44 member 5)
- SMARCD2 (SWI/SNF related, matrix associated, actin dependent regulator of chromatin, subfamily d, member 2)
- SNX16 (sorting nexin 16)
- SPART (spartin)
- SPTLC2 (serine palmitoyltransferase long chain base subunit 2)
- STARD13 (StAR related lipid transfer domain containing 13)
- SYAP1 (synapse associated protein 1)
- SYCP2 (synaptonemal complex protein 2)
- SYNJ1 (synaptojanin 1)
- TMOD3 (tropomodulin 3)
- UHRF1 (ubiquitin like with PHD and ring finger domains 1)
- ULK2 (unc-51 like autophagy activating kinase 2)
- VCAN (versican)
- ZBTB41 (zinc finger and BTB domain containing 41)
- ZBTB6 (zinc finger and BTB domain containing 6)
- ZC3H12A (zinc finger CCCH-type containing 12A)
- ZNF354A (zinc finger protein 354A)

Predicted targets, score 90 to 100 (54):
AP1S2, ARFGEF2, ATP8B2, C31H21orf91, CCNG1, CLDN14, CPEB2, DSE, DYRK1B, EHD4, ENPEP, FAM91A1, FBN1, FOXN2, FOXP4, GABRP, GGH, LOC608913, LZTS3, MAGT1, MAP3K3, MRE11, MYOCD, ONECUT1, ONECUT2,
PAK3, PHLDB2, PLAAT4, POLR3G, POU2F1, PRTG, RAB34, RANBP17, RMND5A, SACK1B, SEC23IP, SFXN2, SHC1, SHC2, SHROOM4, SIRT1, SLC39A14, SLC50A1, SNX25, SOCS5, STEAP3, STK3, TESK2, TLNRD1, TMEM109,
TMTC1, TNC, TRPM7, YBX3

Transcript models since retired from RefSeq, score 80 or more (254):
XM_003434948, XM_003435066, XM_003639334, XM_003640097, XM_005615576, XM_005615633, XM_005615634, XM_005616581, XM_005617401, XM_005617402, XM_005617876, XM_005617877, XM_005618089, XM_005618124, XM_005618153, XM_005618871, XM_005618872, XM_005618873, XM_005619218, XM_005619233, XM_005619467, XM_005620078, XM_005620213, XM_005622295, XM_005622789,
XM_005625025, XM_005625026, XM_005625027, XM_005625028, XM_005625029, XM_005625030, XM_005625032, XM_005626419, XM_005626420, XM_005626422, XM_005626423, XM_005626424, XM_005626425, XM_005626426, XM_005627492, XM_005627673, XM_005627674, XM_005628849, XM_005629075, XM_005629792, XM_005630129, XM_005630377, XM_005630378, XM_005630379, XM_005631698,
XM_005631912, XM_005631914, XM_005631915, XM_005631958, XM_005631959, XM_005632010, XM_005632325, XM_005632326, XM_005632327, XM_005633019, XM_005633021, XM_005633327, XM_005633353, XM_005634332, XM_005634333, XM_005634334, XM_005635472, XM_005635720, XM_005637462, XM_005638243, XM_005638250, XM_005638460, XM_005638462, XM_005638463, XM_005638464,
XM_005638465, XM_005638773, XM_005638775, XM_005639112, XM_005640258, XM_005640334, XM_005640336, XM_005640337, XM_005640851, XM_005642033, XM_005642035, XM_014106331, XM_014106429, XM_014106430, XM_014106499, XM_014106503, XM_014106504, XM_014106719, XM_014107144, XM_014107145, XM_014107146, XM_014107148, XM_014107149, XM_014107151, XM_014107230,
XM_014107231, XM_014107367, XM_014107427, XM_014107428, XM_014108938, XM_014109062, XM_014109063, XM_014109308, XM_014109586, XM_014109587, XM_014109588, XM_014109589, XM_014109679, XM_014109680, XM_014109681, XM_014109682, XM_014109683, XM_014109690, XM_014109725, XM_014109817, XM_014109973, XM_014110045, XM_014110199, XM_014110200, XM_014110201,
XM_014110231, XM_014110677, XM_014110776, XM_014110864, XM_014110939, XM_014110980, XM_014111039, XM_014111041, XM_014111381, XM_014111660, XM_014111661, XM_014111662, XM_014111663, XM_014112226, XM_014112238, XM_014112239, XM_014112600, XM_014112601, XM_014112602, XM_014112603, XM_014112604, XM_014112605, XM_014112606, XM_014112608, XM_014112894,
XM_014112912, XM_014113013, XM_014113014, XM_014113015, XM_014113373, XM_014113611, XM_014113612, XM_014113708, XM_014113723, XM_014113724, XM_014114795, XM_014114897, XM_014115217, XM_014115218, XM_014115219, XM_014115220, XM_014115221, XM_014115222, XM_014115223, XM_014115389, XM_014115882, XM_014116403, XM_014116859, XM_014116860, XM_014116861,
XM_014116862, XM_014116863, XM_014117664, XM_014117665, XM_014117695, XM_014117731, XM_014117813, XM_014117818, XM_014117973, XM_014117998, XM_014117999, XM_014118255, XM_014118533, XM_014118534, XM_014119287, XM_014119290, XM_014119293, XM_014119587, XM_014119887, XM_014119888, XM_014120199, XM_014120200, XM_014120201, XM_014120202, XM_014120203,
XM_014120204, XM_014120205, XM_014120206, XM_014120207, XM_014120208, XM_014120209, XM_014120210, XM_014120211, XM_014120212, XM_014120213, XM_014120214, XM_014120226, XM_014120400, XM_014120454, XM_014120462, XM_014120524, XM_014120525, XM_014120526, XM_014120527, XM_014120528, XM_014120529, XM_014121254, XM_014122262, XM_014122263, XM_014122285,
XM_014122457, XM_014122545, XM_014122546, XM_014122547, XM_014122548, XM_014122552, XM_014122553, XM_531808, XM_534090, XM_535479, XM_535498, XM_535940, XM_536338, XM_537047, XM_537432, XM_539937, XM_541005, XM_541027, XM_541237, XM_543127, XM_543250, XM_545302, XM_545551, XM_547269, XM_843477,
XM_849125, XM_849396, XM_849522, XM_850110
